GO term: osteoclast maturation
Species: Macaca mulatta
Database: Gene Ontology annotations
Description: A developmental process, independent of morphogenetic (shape) change, that is required for an osteoclast cell to attain its fully functional state. An osteoclast is a specialized phagocytic cell associated with the absorption and removal of the mineralized matrix of bone tissue, and which typically differentiates from monocytes.
Identifier: GO:0036179
Parent terms: is a cell maturation; part of osteoclast development
Aspect: biological process
Evidence codes: IEA electronic annotation

Genes annotated directly (1):
- P2RX5 (purinergic receptor P2X 5): involved in, IEA
